# actin filament-based process

Organism: Macaca mulatta
Source: Gene Ontology annotations
Aspect: biological process
Further genes annotated only to more specific terms: 462
Evidence codes: IEA electronic annotation

Any cellular process that depends upon or alters the actin cytoskeleton, that part of the cytoskeleton comprising actin filaments and their associated proteins.

Genes annotated directly: involved in, IEA (7):
WIPF1, SCIN, PARVB, GSN, PARVA, VIL1, SELE

Identifier: GO:0030029
Parent terms: is a cellular process
Child terms with annotated genes: actin cytoskeleton organization (429); actin filament-based movement (57); actin filament severing (13)
